Organism: Homo sapiens
Source: GenCC gene-disease validity submissions

Genes (1):
- TRRAP (transformation/transcription domain associated protein): limited (autosomal dominant, Ambry Genetics); limited (autosomal dominant, PanelApp Australia) PMID:31231791

Disease: hearing loss, autosomal dominant 75
Identifier: MONDO:0032911
